Organism: Homo sapiens
Source: Probes & Drugs

Targets (11):
- HDAC7 (histone deacetylase 7): cellular pActivity 6.6
- HDAC10 (histone deacetylase 10): cellular pActivity 6.6
- HDAC1 (histone deacetylase 1): cellular pActivity 6.6
- HDAC4 (histone deacetylase 4): cellular pActivity 6.6
- HDAC2 (histone deacetylase 2): cellular pActivity 6.6
- HDAC6 (histone deacetylase 6): cellular pActivity 6.6
- HDAC3 (histone deacetylase 3): cellular pActivity 6.6
- HDAC8 (histone deacetylase 8): cellular pActivity 6.6
- HDAC9 (histone deacetylase 9): cellular pActivity 6.6
- HDAC11 (histone deacetylase 11): cellular pActivity 6.6
- HDAC5 (histone deacetylase 5): cellular pActivity 6.6

Compound: PD187413
